microRNA set: regulation of synaptic transmission dopaminergic
Species: Homo sapiens
Database: miEAA, miRPathDB GO Biological process mature

microRNAs (1):
- hsa-miR-153-3p
